Phenotype: decreased size of the hindlimb
Species: Xenopus tropicalis
Database: Xenbase phenotype annotations
Description: An abnormal reduction in the size of the hindlimb.
Identifier: XPO:0103345
Synonyms: abnormally small hindlimb

Genes whose perturbation gives this phenotype (1):
- tbx4 (T-box 4): CRISPR PMID:31761294
